Organism: Candida tropicalis MYA-3404
Source: Gene Ontology annotations
Aspect: biological process
Evidence codes: IEA electronic annotation

Genes annotated directly: acts upstream of or within, IEA (9):
- ATP3 (F1F0 ATP synthase subunit gamma)
- ATP1 (F1F0 ATP synthase subunit alpha)
- ATP20 (F1F0 ATP synthase subunit g)
- ATP2 (F1F0 ATP synthase subunit beta)
- ATP5 (F1F0 ATP synthase subunit 5)
- ATP16 (F1F0 ATP synthase subunit delta)
- ATP4 (F1F0 ATP synthase subunit 4)
- CTRG_00007 (F1F0 ATP synthase subunit e)
- ATP7 (F1F0 ATP synthase subunit d)

GO term: proton motive force-driven ATP synthesis
The chemical reactions and pathways resulting in the formation of ATP driven by transport of protons across a membrane to generate an electrochemical gradient (proton-motive force).
Identifier: GO:0015986
Parent terms: is a ATP biosynthetic process
